Regulator (lncRNA or gene): RP11-279C4.1 (ITGAL antisense RNA 1)
Species: Homo sapiens
Database: LncTarD

Positively regulated targets (1):
- CBX3 (chromobox 3): Malignant glioma, ceRNA(miR-1273g-3p), cell proliferation(+);cell migration(+);cell invasion(+);self-renewal(+); PMID 33694060
